GO term: DSIF complex
Species: Arabidopsis thaliana
Database: Gene Ontology annotations
Description: A heterodimeric protein complex formed of Spt4 and Spt5 proteins which is expressed in eukaryotes from yeast to man. DSIF is an inhibitory elongation factor that promotes RNA polymerase II transcriptional pausing, but can also stimulate transcriptional elongation under certain conditions, and may play a role in RNA processing via its physical association with mRNA capping enzymes.
Identifier: GO:0032044
Synonyms: 5,6-Dichloro-1-beta-D-ribofuranosylbenzimidazole sensitivity inducing factor complex; DRB sensitivity inducing factor complex; Spt4-Spt5 complex; Spt5-Spt4 complex
Parent terms: is a transcription elongation factor complex
Aspect: cellular component
Evidence codes: IBA biological aspect of ancestor

Genes annotated directly: part of, IBA (5):
- SPT42 (SPT4 homolog 2)
- AT5G08565 (Transcription initiation Spt4-like protein)
- KTF1 (kow domain-containing transcription factor 1)
- GTA2 (global transcription factor group A2)
- AT2G34210 (Transcription elongation factor Spt5)
